# protection from natural killer cell mediated cytotoxicity

Organism: Mus musculus
Source: miEAA, miRPathDB GO Biological process mature

microRNAs (6):
- mmu-miR-148a-3p
- mmu-miR-148b-3p
- mmu-miR-152-3p
- mmu-miR-1960
- mmu-miR-378a-3p
- mmu-miR-509-5p
